Organism: Homo sapiens
Source: Harmonizome dataset HMDB Metabolites of Enzymes
Set type: metabolite
Association: protein-metabolite associations by manual literature curation
Measurement: association by literature curation

Genes (34):
- LIPE (lipase E, hormone sensitive type)
- PNLIP (pancreatic lipase)
- MOGAT2 (monoacylglycerol O-acyltransferase 2)
- LPL (lipoprotein lipase)
- APOA1 (apolipoprotein A1)
- DGAT2 (diacylglycerol O-acyltransferase 2)
- APOA4 (apolipoprotein A4)
- APOC3 (apolipoprotein C3)
- CPT1A (carnitine palmitoyltransferase 1A)
- MOGAT3 (monoacylglycerol O-acyltransferase 3)
- SLC27A1 (solute carrier family 27 member 1)
- LIPF (lipase F, gastric type)
- PNPLA3 (patatin like domain 3, 1-acylglycerol-3-phosphate O-acyltransferase)
- MGLL (monoglyceride lipase)
- CD36 (CD36 molecule (CD36 blood group))
- MTTP (microsomal triglyceride transfer protein)
- APOB (apolipoprotein B)
- PLB1 (phospholipase B1)
- CEL (carboxyl ester lipase)
- PNPLA4 (patatin like domain 4, phospholipase and triacylglycerol lipase)
- DGAT1 (diacylglycerol O-acyltransferase 1)
- LIPG (lipase G, endothelial type)
- LIPA (lipase A, lysosomal acid type)
- PNLIPRP2 (pancreatic lipase related protein 2 (gene/pseudogene))
- LIPC (lipase C, hepatic type)
- PNLIPRP1 (pancreatic lipase related protein 1)
- CES1 (carboxylesterase 1)
- P4HB (prolyl 4-hydroxylase subunit beta)
- APOE (apolipoprotein E)
- CPT1B (carnitine palmitoyltransferase 1B)
- CETP (cholesteryl ester transfer protein)
- CPT2 (carnitine palmitoyltransferase 2)
- MOGAT1 (monoacylglycerol O-acyltransferase 1)
- APOA5 (apolipoprotein A5)

Gene set: TG(15:0/20:5(5Z,8Z,11Z,14Z,17Z)/22:5(4Z,7Z,10Z,13Z,16Z))
Link: http://www.hmdb.ca/metabolites/HMDB43735
